microRNA set: NUDT3
Species: Homo sapiens
Database: miEAA, miRTarBase mature

microRNAs (184):
hsa-miR-100-3p, hsa-miR-106a-5p, hsa-miR-106b-5p, hsa-miR-1179, hsa-miR-1180-5p, hsa-miR-122-5p, hsa-miR-1224-3p, hsa-miR-1233-5p, hsa-miR-1253, hsa-miR-1267, hsa-miR-1279, hsa-miR-129-5p, hsa-miR-1295b-5p, hsa-miR-136-5p, hsa-miR-143-3p, hsa-miR-143-5p, hsa-miR-150-5p, hsa-miR-16-5p, hsa-miR-17-5p, hsa-miR-186-3p, hsa-miR-1912-3p, hsa-miR-192-5p, hsa-miR-197-3p, hsa-miR-200c-5p, hsa-miR-203b-3p,
hsa-miR-204-5p, hsa-miR-20a-5p, hsa-miR-20b-5p, hsa-miR-211-5p, hsa-miR-212-5p, hsa-miR-215-5p, hsa-miR-221-5p, hsa-miR-302a-3p, hsa-miR-302a-5p, hsa-miR-302b-3p, hsa-miR-302c-3p, hsa-miR-302d-3p, hsa-miR-302e, hsa-miR-30c-1-3p, hsa-miR-30c-2-3p, hsa-miR-31-5p, hsa-miR-3135b, hsa-miR-3155a, hsa-miR-3155b, hsa-miR-3170, hsa-miR-3176, hsa-miR-329-3p, hsa-miR-338-5p, hsa-miR-34a-5p, hsa-miR-34c-5p,
hsa-miR-3616-3p, hsa-miR-362-3p, hsa-miR-3622b-5p, hsa-miR-3652, hsa-miR-3664-5p, hsa-miR-367-5p, hsa-miR-371a-5p, hsa-miR-371b-5p, hsa-miR-372-3p, hsa-miR-372-5p, hsa-miR-373-3p, hsa-miR-373-5p, hsa-miR-3922-3p, hsa-miR-3938, hsa-miR-3941, hsa-miR-4282, hsa-miR-4291, hsa-miR-4310, hsa-miR-4312, hsa-miR-4325, hsa-miR-4422, hsa-miR-4423-5p, hsa-miR-4430, hsa-miR-4436b-3p, hsa-miR-4456,
hsa-miR-449a, hsa-miR-449b-5p, hsa-miR-4524a-3p, hsa-miR-4534, hsa-miR-4632-5p, hsa-miR-4639-3p, hsa-miR-4653-3p, hsa-miR-4659a-3p, hsa-miR-4659b-3p, hsa-miR-4699-5p, hsa-miR-4708-5p, hsa-miR-4714-5p, hsa-miR-4753-3p, hsa-miR-4755-5p, hsa-miR-4757-5p, hsa-miR-4768-5p, hsa-miR-4770, hsa-miR-4786-5p, hsa-miR-4797-5p, hsa-miR-484, hsa-miR-493-5p, hsa-miR-5006-3p, hsa-miR-5007-3p, hsa-miR-500b-3p, hsa-miR-504-3p,
hsa-miR-507, hsa-miR-5089-5p, hsa-miR-512-3p, hsa-miR-514a-5p, hsa-miR-5190, hsa-miR-519d-3p, hsa-miR-520a-3p, hsa-miR-520b-3p, hsa-miR-520c-3p, hsa-miR-520d-3p, hsa-miR-520e-3p, hsa-miR-520g-3p, hsa-miR-520h, hsa-miR-526b-3p, hsa-miR-526b-5p, hsa-miR-541-3p, hsa-miR-548e-5p, hsa-miR-550a-3p, hsa-miR-550b-3p, hsa-miR-557, hsa-miR-5587-5p, hsa-miR-5693, hsa-miR-5698, hsa-miR-603, hsa-miR-6088,
hsa-miR-616-5p, hsa-miR-617, hsa-miR-623, hsa-miR-633, hsa-miR-6499-3p, hsa-miR-6501-5p, hsa-miR-6505-3p, hsa-miR-6513-3p, hsa-miR-6514-5p, hsa-miR-654-5p, hsa-miR-6728-3p, hsa-miR-6731-5p, hsa-miR-6734-3p, hsa-miR-6735-5p, hsa-miR-6744-3p, hsa-miR-6747-3p, hsa-miR-6758-3p, hsa-miR-6769a-5p, hsa-miR-6769b-5p, hsa-miR-6778-3p, hsa-miR-6778-5p, hsa-miR-6788-5p, hsa-miR-6794-3p, hsa-miR-6801-5p, hsa-miR-6805-3p,
hsa-miR-6809-3p, hsa-miR-6828-3p, hsa-miR-6832-3p, hsa-miR-6832-5p, hsa-miR-6833-3p, hsa-miR-6835-3p, hsa-miR-6855-5p, hsa-miR-6871-5p, hsa-miR-6873-5p, hsa-miR-6875-3p, hsa-miR-6878-3p, hsa-miR-6878-5p, hsa-miR-6879-5p, hsa-miR-6890-5p, hsa-miR-7106-3p, hsa-miR-7114-3p, hsa-miR-7157-5p, hsa-miR-7158-3p, hsa-miR-744-3p, hsa-miR-766-3p, hsa-miR-767-3p, hsa-miR-7703, hsa-miR-7705, hsa-miR-7843-5p, hsa-miR-7973,
hsa-miR-8055, hsa-miR-8073, hsa-miR-8082, hsa-miR-8085, hsa-miR-8485, hsa-miR-9-3p, hsa-miR-92a-2-5p, hsa-miR-93-5p, hsa-miR-9500
